Organism: Homo sapiens
Source: HumanCyc, ConsensusPathDB

Genes (7):
- COQ2 (coenzyme Q2, polyprenyltransferase)
- COQ3 (coenzyme Q3, methyltransferase)
- COQ6 (coenzyme Q6, monooxygenase)
- COQ7 (coenzyme Q7, hydroxylase)
- PDSS1 (decaprenyl diphosphate synthase subunit 1)
- PDSS2 (decaprenyl diphosphate synthase subunit 2)
- COQ5 (coenzyme Q5, methyltransferase)

Pathway: ubiquinol-10 biosynthesis
